Compound: c[YYDEKLEE]-NH2
Species: Homo sapiens
Database: DSigDB
Evidence: ChEMBL activity

Targets (2):
- FLT1 (fms related receptor tyrosine kinase 1)
- KDR (kinase insert domain receptor)
